# regulation of T cell tolerance induction

Organism: Bos taurus
Source: Gene Ontology annotations
Aspect: biological process
Evidence codes: IBA biological aspect of ancestor

Any process that modulates the frequency, rate, or extent of T cell tolerance induction.

Genes annotated directly (1):
- IL2RA (interleukin 2 receptor subunit alpha): involved in, IBA

Further genes annotated to more specific terms (2):
FOXP3, PHLPP1

Identifier: GO:0002664
Synonyms: regulation of T lymphocyte tolerance induction; regulation of T-cell tolerance induction; regulation of T-lymphocyte tolerance induction
Parent terms: is a regulation of tolerance induction
Regulates: regulates T cell tolerance induction
Child terms with annotated genes: regulation of T cell anergy (2)
